Organism: Homo sapiens
Source: Harmonizome dataset DGIdb Drug Targets 2026
Set type: drug
Association: protein-drug associations by data aggregation and curation
Measurement: association by data aggregation

Genes (11):
- PLD2 (phospholipase D2)
- FFAR4 (free fatty acid receptor 4)
- FFAR1 (free fatty acid receptor 1)
- PPARA (peroxisome proliferator activated receptor alpha)
- KAT2A (lysine acetyltransferase 2A)
- PLK1 (polo like kinase 1)
- USP1 (ubiquitin specific peptidase 1)
- KCNH2 (potassium voltage-gated channel subfamily H member 2)
- HSD17B10 (hydroxysteroid 17-beta dehydrogenase 10)
- KDM4A (lysine demethylase 4A)
- GMNN (geminin DNA replication inhibitor)

Gene list: OLEIC ACID
An octadec-9-enoic acid in which the double bond at C-9 has Z (cis) stereochemistry. (Chemical Entities of Biological Interest Ontology, CHEBI_16196)
Link: https://dgidb.org/results?searchType=drug&searchTerms=OLEIC ACID
